Cell type: External granular layer (egl) cell, Brain
Species: Mus musculus
Database: singleCellBase
Papers: Single-cell isoform RNA sequencing characterizes isoforms in thousands of cerebellar cells
Tissue: Brain

Markers, PMID 30320766 (2):
- Ccdn2
- Neurod1 (neurogenic differentiation 1)
